Organism: Homo sapiens
Source: miEAA, GO Annotations indirect mature

microRNAs (32):
hsa-miR-106a-5p hsa-miR-106b-5p hsa-miR-130a-3p hsa-miR-130b-3p hsa-miR-148b-3p hsa-miR-17-5p hsa-miR-186-5p hsa-miR-20a-5p hsa-miR-20b-5p hsa-miR-26b-5p hsa-miR-301a-3p hsa-miR-301b-3p hsa-miR-3133 hsa-miR-3160-3p hsa-miR-335-5p hsa-miR-3609 hsa-miR-3666 hsa-miR-4295 hsa-miR-4487 hsa-miR-454-3p hsa-miR-4796-3p hsa-miR-519a-3p hsa-miR-519b-3p hsa-miR-519c-3p hsa-miR-519d-3p
hsa-miR-526b-3p hsa-miR-548ah-5p hsa-miR-556-5p hsa-miR-558 hsa-miR-577 hsa-miR-9-5p hsa-miR-93-5p

microRNA set: natural killer cell inhibitory signaling pathway (GO:0002769)
